# resistance to chemicals: increased (camptothecin) (part 2 of 2)

Organism: Saccharomyces cerevisiae S288C
Source: Saccharomyces Genome Database phenotype annotations

Genes whose perturbation gives this phenotype, continued:
- PAM16: conditional, systematic mutation set PMID:36192463
- PAM18: conditional, systematic mutation set PMID:36192463
- PAT1 (deadenylation-dependent mRNA-decapping factor PAT1): null, systematic mutation set PMID:21179023
- PBA1: null, classical genetics, mild resistance PMID:17707236
- PBR1: conditional, systematic mutation set PMID:36192463
- PBS2: null, systematic mutation set PMID:21179023
- PCF11: conditional, systematic mutation set PMID:36192463
- PCT1: null, systematic mutation set PMID:21179023
- PFY1 (profilin): conditional, systematic mutation set PMID:36192463
- PGA2: conditional, systematic mutation set PMID:36192463
- PGA3: conditional, systematic mutation set PMID:36192463
- PGK1: conditional, systematic mutation set PMID:36192463
- PHO23: null, systematic mutation set PMID:21179023
- PHS1: conditional, systematic mutation set PMID:36192463
- PIH1: null, systematic mutation set PMID:21179023
- PIK1: conditional, systematic mutation set PMID:36192463
- PKC1: conditional, systematic mutation set PMID:36192463
- PLP1: null, systematic mutation set PMID:21179023
- PMA1: conditional, systematic mutation set PMID:36192463
- PMT2 (dolichyl-phosphate-mannose-protein mannosyltransferase PMT2): null, systematic mutation set PMID:21179023
- PMT3: null, systematic mutation set PMID:21179023
- PNO1: conditional, systematic mutation set PMID:36192463
- POC4: null, classical genetics, hyperresistant PMID:17707236
- POL3: conditional, systematic mutation set PMID:36192463
- POL30: conditional, systematic mutation set PMID:36192463
- POL5: conditional, systematic mutation set PMID:36192463
- POP3: conditional, systematic mutation set PMID:36192463
- POP5: conditional, systematic mutation set PMID:36192463
- POP6 (ribonuclease P/MRP protein subunit POP6): conditional, systematic mutation set PMID:36192463
- PPH22: null, systematic mutation set PMID:21179023
- PRE1: conditional, systematic mutation set PMID:36192463
- PRE2 (proteasome core particle subunit beta 5): conditional, systematic mutation set PMID:36192463
- PRE3: conditional, systematic mutation set PMID:36192463
- PRE5: conditional, systematic mutation set PMID:36192463
- PRE7: conditional, systematic mutation set PMID:36192463
- PRE9: null, classical genetics, hyperresistant PMID:17707236; null, systematic mutation set PMID:21179023
- PRI1: conditional, systematic mutation set PMID:36192463
- PRO3 (pyrroline-5-carboxylate reductase): conditional, systematic mutation set PMID:36192463
- PRP11: conditional, systematic mutation set PMID:36192463
- PRP16: conditional, systematic mutation set PMID:36192463
- PRP18: conditional, systematic mutation set PMID:36192463
- PRP19: conditional, systematic mutation set PMID:36192463
- PRP2: conditional, systematic mutation set PMID:36192463
- PRP21: conditional, systematic mutation set PMID:36192463
- PRP22: conditional, systematic mutation set PMID:36192463
- PRP24: conditional, systematic mutation set PMID:36192463
- PRP3: conditional, systematic mutation set PMID:36192463
- PRP31: conditional, systematic mutation set PMID:36192463
- PRP38: conditional, systematic mutation set PMID:36192463
- PRP4: conditional, systematic mutation set PMID:36192463
- PRP40: conditional, systematic mutation set PMID:36192463
- PRP43 (DEAH-box ATP-dependent RNA helicase PRP43): conditional, systematic mutation set PMID:36192463
- PRP45: conditional, systematic mutation set PMID:36192463
- PRP5: conditional, systematic mutation set PMID:36192463
- PRP6: conditional, systematic mutation set PMID:36192463
- PRP9 (SF3a splicing factor complex subunit PRP9): conditional, systematic mutation set PMID:36192463
- PRT1: conditional, systematic mutation set PMID:36192463
- PSF1: conditional, systematic mutation set PMID:36192463
- PSP1: null, systematic mutation set PMID:21179023
- PTP1: null, systematic mutation set PMID:21179023
- PTP3: null, systematic mutation set PMID:21179023
- PUF4: null, systematic mutation set PMID:21179023
- PUF6: null, systematic mutation set PMID:21179023
- PUP1: conditional, systematic mutation set PMID:36192463
- PUP3: conditional, systematic mutation set PMID:36192463
- PZF1: conditional, systematic mutation set PMID:36192463
- QRI1: conditional, systematic mutation set PMID:36192463
- RAD10: null, systematic mutation set PMID:21179023
- RAD23: null, systematic mutation set PMID:21179023
- RAM1 (protein farnesyltransferase): conditional, systematic mutation set PMID:36192463
- RAM2: conditional, systematic mutation set PMID:36192463
- RBA50: conditional, systematic mutation set PMID:36192463
- REC104: null, systematic mutation set PMID:21179023
- RER2: conditional, systematic mutation set PMID:36192463
- RET1: conditional, systematic mutation set PMID:36192463
- RET3: conditional, systematic mutation set PMID:36192463
- REV7: null, systematic mutation set PMID:21179023
- RFA1: reduction of function, classical genetics PMID:37140030
- RFC5: conditional, systematic mutation set PMID:36192463
- RFT1: conditional, systematic mutation set PMID:36192463
- RHO1: conditional, systematic mutation set PMID:36192463
- RHO3: conditional, systematic mutation set PMID:36192463
- RIB7: conditional, systematic mutation set PMID:36192463
- RIM1: null, systematic mutation set PMID:21179023
- RIO1: conditional, systematic mutation set PMID:36192463
- RIO2: conditional, systematic mutation set PMID:36192463
- RIT1: null, systematic mutation set PMID:21179023
- RIX7 (putative AAA family ATPase RIX7): conditional, systematic mutation set PMID:36192463
- RKI1: conditional, systematic mutation set PMID:36192463
- RLF2: null, systematic mutation set PMID:21179023
- RLM1: null, systematic mutation set PMID:21179023
- RLP24: conditional, systematic mutation set PMID:36192463
- RNA14: conditional, systematic mutation set PMID:36192463
- RNT1: conditional, systematic mutation set PMID:36192463
- RPA135: conditional, systematic mutation set PMID:36192463
- RPA190: conditional, systematic mutation set PMID:36192463
- RPB11: conditional, systematic mutation set PMID:36192463
- RPB2: conditional, systematic mutation set PMID:36192463
- RPB3: conditional, systematic mutation set PMID:36192463
- RPC17: conditional, systematic mutation set PMID:36192463
- RPC19: conditional, systematic mutation set PMID:36192463
- RPC31: conditional, systematic mutation set PMID:36192463
- RPF1: conditional, systematic mutation set PMID:36192463
- RPF2: conditional, systematic mutation set PMID:36192463
- RPG1 (translation initiation factor eIF3 core subunit a): conditional, systematic mutation set PMID:36192463
- RPL15A: conditional, systematic mutation set PMID:36192463
- RPL17A: conditional, systematic mutation set PMID:36192463
- RPL33A: conditional, systematic mutation set PMID:36192463
- RPM2 (ribonuclease P): conditional, systematic mutation set PMID:36192463
- RPN3: conditional, systematic mutation set PMID:36192463
- RPN5: conditional, systematic mutation set PMID:36192463
- RPN6: conditional, systematic mutation set PMID:36192463
- RPN8: conditional, systematic mutation set PMID:36192463
- RPO21: conditional, systematic mutation set PMID:36192463
- RPO31: conditional, systematic mutation set PMID:36192463
- RPP0: conditional, systematic mutation set PMID:36192463
- RPS13: conditional, systematic mutation set PMID:36192463
- RPS15 (40S ribosomal protein uS19 RPS15): conditional, systematic mutation set PMID:36192463
- RPS31: conditional, systematic mutation set PMID:36192463
- RPS8A: null, systematic mutation set PMID:21179023
- RPT2: conditional, systematic mutation set PMID:36192463
- RPT3: conditional, systematic mutation set PMID:36192463
- RRN3: conditional, systematic mutation set PMID:36192463
- RRN7: conditional, systematic mutation set PMID:36192463
- RRP1: conditional, systematic mutation set PMID:36192463
- RRP14: conditional, systematic mutation set PMID:36192463
- RRP17: conditional, systematic mutation set PMID:36192463
- RRP4: conditional, systematic mutation set PMID:36192463
- RRP42: conditional, systematic mutation set PMID:36192463
- RRP43: conditional, systematic mutation set PMID:36192463
- RRP6: null, systematic mutation set PMID:21179023
- RRP7: conditional, systematic mutation set PMID:36192463
- RRS1: conditional, systematic mutation set PMID:36192463
- RSC2: null, systematic mutation set PMID:21179023
- RSC3: conditional, systematic mutation set PMID:36192463
- RSC4: conditional, systematic mutation set PMID:36192463
- RSE1: conditional, systematic mutation set PMID:36192463
- RSN1: null, systematic mutation set PMID:21179023
- RTG1 (Rtg1p): null, systematic mutation set PMID:21179023
- RTR1: null, systematic mutation set PMID:21179023
- RTT109: null, systematic mutation set PMID:21179023
- RVB2: conditional, systematic mutation set PMID:36192463
- SAD1: conditional, systematic mutation set PMID:36192463
- SAK1: null, systematic mutation set PMID:21179023
- SAM37: null, systematic mutation set PMID:21179023
- SAM50: conditional, systematic mutation set PMID:36192463
- SAS10: conditional, systematic mutation set PMID:36192463
- SAS3: null, systematic mutation set PMID:21179023
- SAS4 (Sas4p): null, systematic mutation set PMID:21179023
- SCD6: null, systematic mutation set PMID:21179023
- SCL1: conditional, systematic mutation set PMID:36192463
- SCM3: conditional, systematic mutation set PMID:36192463
- SCT1: dominant negative, classical genetics PMID:7603986; dominant negative, homozygous diploid, slight 2- to 3-fold increase in drug resistance of SCT1-1 homozygote versus heterozygote, suggesting PMID:7603986
- SDA1: conditional, systematic mutation set PMID:36192463
- SEC1: conditional, systematic mutation set PMID:36192463
- SEC10: conditional, systematic mutation set PMID:36192463
- SEC15: conditional, systematic mutation set PMID:36192463
- SEC18: conditional, systematic mutation set PMID:36192463
- SEC22: null, systematic mutation set PMID:21179023
- SEC23: conditional, systematic mutation set PMID:36192463
- SEC26: conditional, systematic mutation set PMID:36192463
- SEC39: conditional, systematic mutation set PMID:36192463
- SEC4: conditional, systematic mutation set PMID:36192463
- SEC5: conditional, systematic mutation set PMID:36192463
- SEC59 (dolichol kinase): conditional, systematic mutation set PMID:36192463
- SEC62: conditional, systematic mutation set PMID:36192463
- SEC66: null, systematic mutation set PMID:21179023
- SEC8: conditional, systematic mutation set PMID:36192463
- SED5: conditional, systematic mutation set PMID:36192463
- SEN54: conditional, systematic mutation set PMID:36192463
- SET2: null, systematic mutation set PMID:21179023
- SET3: null, systematic mutation set PMID:21179023
- SFT1: conditional, systematic mutation set PMID:36192463
- SGD1: conditional, systematic mutation set PMID:36192463
- SGF29: null, systematic mutation set PMID:21179023
- SGT1: conditional, systematic mutation set PMID:36192463
- SGV1: conditional, systematic mutation set PMID:36192463
- SHQ1 (Hsp90 cochaperone SHQ1): conditional, systematic mutation set PMID:36192463
- SHR3: conditional, systematic mutation set PMID:36192463
- SIN4: null, systematic mutation set PMID:21179023
- SIP1: null, systematic mutation set PMID:21179023
- SIR1: null, classical genetics PMID:28389464
- SIR2: null, systematic mutation set PMID:21179023; null, classical genetics PMID:28389464
- SIR3: null, classical genetics PMID:28389464
- SIR4: null, classical genetics PMID:28389464
- SKI2: null, systematic mutation set PMID:21179023
- SKI6: conditional, systematic mutation set PMID:36192463
- SKI8: null, systematic mutation set PMID:21179023
- SKN7: null, systematic mutation set PMID:21179023
- SLD2: conditional, systematic mutation set PMID:36192463
- SLG1: null, systematic mutation set PMID:21179023
- SLN1: conditional, systematic mutation set PMID:36192463
- SLU7: conditional, systematic mutation set PMID:36192463
- SMC2: conditional, systematic mutation set PMID:36192463
- SMC4: conditional, systematic mutation set PMID:36192463
- SMC6: conditional, systematic mutation set PMID:36192463
- SMD1 (mRNA splicing protein SMD1): conditional, systematic mutation set PMID:36192463
- SMD3: conditional, systematic mutation set PMID:36192463
- SMI1: null, systematic mutation set PMID:21179023
- SMP3: conditional, systematic mutation set PMID:36192463
- SNU114: conditional, systematic mutation set PMID:36192463
- SNU23: conditional, systematic mutation set PMID:36192463
- SNU66: null, systematic mutation set PMID:21179023
- SNU71: conditional, systematic mutation set PMID:36192463
- SOF1: conditional, systematic mutation set PMID:36192463
- SPB1: conditional, systematic mutation set PMID:36192463
- SPC105: conditional, systematic mutation set PMID:36192463
- SPC110: conditional, systematic mutation set PMID:36192463
- SPC19: conditional, systematic mutation set PMID:36192463
- SPC34: conditional, systematic mutation set PMID:36192463
- SPC98: conditional, systematic mutation set PMID:36192463
- SPN1 (transcription factor SPN1): conditional, systematic mutation set PMID:36192463
- SPP382: conditional, systematic mutation set PMID:36192463
- SQS1: null, systematic mutation set PMID:21179023
- SRC1 (Src1p): null, systematic mutation set PMID:21179023
- SRM1: conditional, systematic mutation set PMID:36192463
- SRP101 (signal recognition particle receptor subunit alpha): conditional, systematic mutation set PMID:36192463
- SRP14: conditional, systematic mutation set PMID:36192463
- SRP40: null, systematic mutation set PMID:21179023
- SRP68: conditional, systematic mutation set PMID:36192463
- SSL1: conditional, systematic mutation set PMID:36192463
- STE50: null, systematic mutation set PMID:21179023
- STN1: conditional, systematic mutation set PMID:36192463
- STT3: conditional, systematic mutation set PMID:36192463
- STT4: conditional, systematic mutation set PMID:36192463
- STU2 (Stu2p): conditional, systematic mutation set PMID:36192463
- STV1: null, systematic mutation set PMID:21179023
- SUA5: conditional, systematic mutation set PMID:36192463
- SUA7: conditional, systematic mutation set PMID:36192463
- SUB2: conditional, systematic mutation set PMID:36192463
- SUI2: conditional, systematic mutation set PMID:36192463
- SUI3: conditional, systematic mutation set PMID:36192463
- SUR2: null, systematic mutation set PMID:21179023
- SWI1: conditional, systematic mutation set PMID:36192463
- SWI3: null, systematic mutation set PMID:21179023
- SWR1 (chromatin-remodeling protein SWR1): null, systematic mutation set PMID:21179023
- SYF1: conditional, systematic mutation set PMID:36192463
- SYS1: null, systematic mutation set PMID:21179023
- TAD2: conditional, systematic mutation set PMID:36192463
- TAD3: conditional, systematic mutation set PMID:36192463
- TAF12: conditional, systematic mutation set PMID:36192463
- TAF13: conditional, systematic mutation set PMID:36192463
- TAF5 (chromatin modification protein): conditional, systematic mutation set PMID:36192463
- TAF9: conditional, systematic mutation set PMID:36192463
- TAP42: conditional, systematic mutation set PMID:36192463
- TCB2: null, systematic mutation set PMID:21179023
- TCB3 (Tcb3p): null, systematic mutation set PMID:21179023
- TCP1: conditional, systematic mutation set PMID:36192463
- TEF4: null, systematic mutation set PMID:21179023
- TEL2: conditional, systematic mutation set PMID:36192463
- TEX1: null, systematic mutation set PMID:21179023
- TFA1: conditional, systematic mutation set PMID:36192463
- TFB1: conditional, systematic mutation set PMID:36192463
- TFB2: conditional, systematic mutation set PMID:36192463
- TFB4: conditional, systematic mutation set PMID:36192463
- TFC1 (transcription factor TFIIIC subunit TFC1): conditional, systematic mutation set PMID:36192463
- TFC3: conditional, systematic mutation set PMID:36192463
- TFC4: conditional, systematic mutation set PMID:36192463
- TFC6: conditional, systematic mutation set PMID:36192463
- TFG1: conditional, systematic mutation set PMID:36192463
- TGS1: null, systematic mutation set PMID:21179023
- THI6: null, systematic mutation set PMID:21179023
- TIF35: conditional, systematic mutation set PMID:36192463
- TIF5: conditional, systematic mutation set PMID:36192463
- TIF6: conditional, systematic mutation set PMID:36192463
- TIM13 (protein translocase subunit TIM13): null, systematic mutation set PMID:21179023
- TIM17: conditional, systematic mutation set PMID:36192463
- TIM18: null, systematic mutation set PMID:21179023
- TIM22: conditional, systematic mutation set PMID:36192463
- TIM23: conditional, systematic mutation set PMID:36192463
- TIM44: conditional, systematic mutation set PMID:36192463
- TLG2: null, systematic mutation set PMID:21179023
- TMA23: null, systematic mutation set PMID:21179023
- TOA1: conditional, systematic mutation set PMID:36192463
- TOA2: conditional, systematic mutation set PMID:36192463
- TOM40 (TOM complex pore protein TOM40): conditional, systematic mutation set PMID:36192463
- TOP1: reduction of function, classical genetics PMID:8226741; reduction of function, classical genetics PMID:18056711; null, systematic mutation set PMID:21179023
- TOR2: conditional, systematic mutation set PMID:36192463
- TPI1: conditional, systematic mutation set PMID:36192463
- TPK3: null, systematic mutation set PMID:21179023
- TPM1: null, systematic mutation set PMID:21179023
- TPM2: null, systematic mutation set PMID:21179023
- TPS1 (alpha,alpha-trehalose-phosphate synthase (UDP-forming) TPS1): null, systematic mutation set PMID:21179023
- TPT1: conditional, systematic mutation set PMID:36192463
- TRE2: conditional, systematic mutation set PMID:36192463
- TRL1: conditional, systematic mutation set PMID:36192463
- TRS31: conditional, systematic mutation set PMID:36192463
- TRZ1: conditional, systematic mutation set PMID:36192463
- TSA1 (thioredoxin peroxidase TSA1): null, systematic mutation set PMID:21179023
- TSC10: conditional, systematic mutation set PMID:36192463
- TSC11: conditional, systematic mutation set PMID:36192463
- TSC3: conditional, systematic mutation set PMID:36192463
- TSR1: conditional, systematic mutation set PMID:36192463
- TSR3: null, systematic mutation set PMID:21179023
- TVS1: null, systematic mutation set PMID:21179023
- TYS1: conditional, systematic mutation set PMID:36192463
- UBA4: null, systematic mutation set PMID:21179023
- UBC11: null, systematic mutation set PMID:21179023
- UBC13: null, systematic mutation set PMID:21179023
- UBC4: null, systematic mutation set PMID:21179023
- UBC5: null, systematic mutation set PMID:21179023
- UBC8: null, systematic mutation set PMID:21179023
- UBP14: null, systematic mutation set PMID:21179023
- UFD1: conditional, systematic mutation set PMID:36192463
- UFD2: null, systematic mutation set PMID:21179023
- ULP1: conditional, systematic mutation set PMID:36192463
- ULS1: null, systematic mutation set PMID:21179023
- UMP1: null, classical genetics, hyperresistant PMID:17707236
- URA6: conditional, systematic mutation set PMID:36192463
- USE1: conditional, systematic mutation set PMID:36192463
- USO1: conditional, systematic mutation set PMID:36192463
- UTP14: conditional, systematic mutation set PMID:36192463
- UTP21: conditional, systematic mutation set PMID:36192463
- UTP22: conditional, systematic mutation set PMID:36192463
- UTP4: conditional, systematic mutation set PMID:36192463
- UTP7: conditional, systematic mutation set PMID:36192463
- UTP8: conditional, systematic mutation set PMID:36192463
- VAS1: conditional, systematic mutation set PMID:36192463
- VID22: null, systematic mutation set PMID:21179023
- VID30: null, systematic mutation set PMID:21179023
- VPS13: null, systematic mutation set PMID:21179023
- VRG4: conditional, systematic mutation set PMID:36192463
- VTI1: conditional, systematic mutation set PMID:36192463
- WHI4: null, systematic mutation set PMID:21179023
- WRS1: conditional, systematic mutation set PMID:36192463
- YAE1: conditional, systematic mutation set PMID:36192463
- YAP3: null, systematic mutation set PMID:21179023
- YBR190W: conditional, systematic mutation set PMID:36192463
- YCG1: conditional, systematic mutation set PMID:36192463
- YGR237C: null, systematic mutation set PMID:21179023
- YHC1: conditional, systematic mutation set PMID:36192463
- YIF1: conditional, systematic mutation set PMID:36192463
- YIP1: conditional, systematic mutation set PMID:36192463
- YKU70: null, systematic mutation set PMID:21179023
- YLR317W: conditional, systematic mutation set PMID:36192463
- YPD1: conditional, systematic mutation set PMID:36192463
- YPP1: conditional, systematic mutation set PMID:36192463
- YSH1: conditional, systematic mutation set PMID:36192463
- YTH1: conditional, systematic mutation set PMID:36192463

Parent terms: is a resistance to chemicals: increased
